Organism: Saccharomyces cerevisiae S288C
Source: Gene Ontology annotations
Aspect: biological process
Evidence codes: IDA direct assay

Genes annotated directly (1):
- DID2 (Did2p): involved in, IDA PMID:31273031

GO term: ESCRT III complex assembly
The aggregation, arrangement and bonding together of a set of components to form an ESCRT III complex.
Identifier: GO:1904902
Synonyms: ESCRT III complex formation
Parent terms: is a ESCRT complex assembly
